Organism: Xenopus tropicalis
Source: Alliance of Genome Resources disease annotations
Evidence codes: IEA electronic annotation

Associated genes (126):
- mhc1-uba4 (major histocompatibility complex, class 1, UB alpha chain, subfamily 4): implicated via orthology, IEA based on HFE (Hsa)
- mhc1-uba16 (major histocompatibility complex, class 1, UB alpha chain, subfamily 16, member 1): implicated via orthology, IEA based on HFE (Hsa)
- mhc1-uda (major histocompatibility complex, class 1, UD alpha chain): implicated via orthology, IEA based on HFE (Hsa)
- igf2r (insulin like growth factor 2 receptor): marker via orthology, IEA based on IGF2R (Hsa)
- xrcc3 (X-ray repair complementing defective repair in Chinese hamster cells 3): implicated via orthology, IEA based on XRCC3 (Hsa)
- LOC100486598 (exportin-5): implicated via orthology, IEA based on XPO5 (Hsa)
- lig4 (ligase IV, DNA, ATP-dependent): implicated via orthology, IEA based on LIG4 (Hsa)
- mhc1-uba2.2 (major histocompatibility complex, class 1, UB alpha chain, subfamily 2, member 2): implicated via orthology, IEA based on HFE (Hsa)
- mhc1-uba16.3 (major histocompatibility complex, class 1, UB alpha chain, subfamily 16, member 3): implicated via orthology, IEA based on HFE (Hsa)
- hk1 (hexokinase 1): implicated via orthology, IEA based on HK1 (Hsa)
- azgp1 (provisional) (alpha-2-glycoprotein 1, zinc-binding (provisional)): implicated via orthology, IEA based on HFE (Hsa)
- mtrr (5-methyltetrahydrofolate-homocysteine methyltransferase reductase): implicated via orthology, IEA based on MTRR (Hsa)
- ranbp2 (RAN binding protein 2): marker via orthology, IEA based on RANBP2 (Hsa)
- b2m (beta-2-microglobulin): marker via orthology, IEA based on B2M (Hsa)
- xpo5.2 (exportin 5, gene 2): implicated via orthology, IEA based on XPO5 (Hsa)
- mhc1-uba15 (major histocompatibility complex, class 1, UB alpha chain, subfamily 15): implicated via orthology, IEA based on HFE (Hsa)
- nox1 (NADPH oxidase 1): marker via orthology, IEA based on NOX1 (Hsa)
- faslg (Fas ligand): marker via orthology, IEA based on FASLG (Hsa)
- ccnd1 (cyclin D1): implicated via orthology, IEA based on CCND1 (Hsa) | marker via orthology, IEA based on CCND1 (Hsa)
- LOC105946938 (interleukin-1 beta-like): implicated via orthology, IEA based on IL1B (Hsa)
- fcrla (high affinity immunoglobulin gamma Fc receptor I): implicated via orthology, IEA based on FCGR2A (Hsa)
- LOC100494106 (cytochrome P450 2D20): implicated via orthology, IEA based on CYP2D6 (Hsa)
- xrcc5 (X-ray repair complementing defective repair in Chinese hamster cells 5): implicated via orthology, IEA based on XRCC5 (Hsa)
- tp53 (tumor protein p53): implicated via orthology, IEA based on TP53 (Hsa)
- tnfrsf17 (TNF receptor superfamily member 17): implicated via orthology, IEA based on TNFRSF17 (Hsa)
- il1b (interleukin 1 beta): implicated via orthology, IEA based on IL1B (Hsa)
- mhc1-uba7.6 (major histocompatibility complex, class 1, UB alpha chain, subfamily 7, member 6): implicated via orthology, IEA based on HFE (Hsa)
- LOC105948365 (uncharacterized LOC105948365): implicated via orthology, IEA based on IL4R (Hsa)
- mhc1-uba14 (major histocompatibility complex, class 1, UB alpha chain, subfamily 14): implicated via orthology, IEA based on HFE (Hsa)
- myc (MYC proto-oncogene, bHLH transcription factor): implicated via orthology, IEA based on MYC (Hsa)
- cyp1a1 (cytochrome P450 family 1 subfamily A member 1): implicated via orthology, IEA based on CYP1A1 (Hsa)
- nqo1 (NAD(P)H dehydrogenase, quinone 1): implicated via orthology, IEA based on NQO1 (Hsa)
- mtr (5-methyltetrahydrofolate-homocysteine methyltransferase): implicated via orthology, IEA based on MTR (Hsa)
- tert (telomerase reverse transcriptase): marker via orthology, IEA based on TERT (Hsa)
- XB5769266 (uncharacterized XB5769266): implicated via orthology, IEA based on CYP2D6 (Hsa)
- LOC101730710 (glutathione S-transferase P 1): implicated via orthology, IEA based on GSTP1 (Hsa) | marker via orthology, IEA based on GSTP1 (Hsa)
- mhc1-uba12 (major histocompatibility complex, class 1, UB alpha chain, subfamily 12): implicated via orthology, IEA based on HFE (Hsa)
- vegfb (vascular endothelial growth factor B): implicated via orthology, IEA based on VEGFA (Hsa)
- ccnd2 (cyclin D2): marker via orthology, IEA based on CCND2 (Hsa)
- irf8 (interferon regulatory factor 8): implicated via orthology, IEA based on IRF8 (Hsa)
- eng (endoglin): marker via orthology, IEA based on ENG (Hsa)
- cfhr5 (complement factor H related 5): implicated via orthology, IEA based on CFHR1 (Hsa)
- fgg (fibrinogen gamma chain): implicated via orthology, IEA based on FGG (Hsa)
- mhc1-uba7.4 (major histocompatibility complex, class 1, UB alpha chain, subfamily 7, member 4): implicated via orthology, IEA based on HFE (Hsa)
- tgfb1 (transforming growth factor beta 1): marker via orthology, IEA based on TGFB1 (Hsa) | implicated via orthology, IEA based on TGFB1 (Hsa)
- vegfa (vascular endothelial growth factor A): implicated via orthology, IEA based on VEGFA (Hsa)
- ccn1 (cellular communication network factor 1): marker via orthology, IEA based on CCN1 (Hsa)
- il4r (interleukin 4 receptor): implicated via orthology, IEA based on IL4R (Hsa)
- cfh (complement factor H): implicated via orthology, IEA based on CFHR1 (Hsa)
- ctla4 (cytotoxic T-lymphocyte associated protein 4): implicated via orthology, IEA based on CTLA4 (Hsa)
- sod2 (superoxide dismutase 2): implicated via orthology, IEA based on SOD2 (Hsa)
- rbp1 (retinol binding protein 1): implicated via orthology, IEA based on RBP1 (Hsa)
- dsg2 (desmoglein 2): marker via orthology, IEA based on DSG2 (Hsa)
- fcgr1 (Fc receptor, IgG, high affinity I): implicated via orthology, IEA based on FCGR2A (Hsa)
- mhc1-uba16.2 (major histocompatibility complex, class 1, UB alpha chain, subfamily 16 member 2): implicated via orthology, IEA based on HFE (Hsa)
- mhc1-uca (major histocompatibility complex, class 1, UC alpha chain): implicated via orthology, IEA based on HFE (Hsa)
- fto (FTO alpha-ketoglutarate dependent dioxygenase): marker via orthology, IEA based on FTO (Hsa)
- LOC100490728 (major histocompatibility complex class I-related gene protein-like): implicated via orthology, IEA based on HFE (Hsa)
- mhc1-uba13.3 (major histocompatibility complex, class 1, UB alpha chain, subfamily 13, member 3): implicated via orthology, IEA based on HFE (Hsa)
- mr1l (major histocompatibility complex, class I-related like): implicated via orthology, IEA based on HFE (Hsa)
- ace (angiotensin I converting enzyme): implicated via orthology, IEA based on ACE (Hsa)
- pon2 (paraoxonase 2): implicated via orthology, IEA based on PON1 (Hsa) | marker via orthology, IEA based on PON1 (Hsa)
- kras (KRAS proto-oncogene, GTPase): implicated via orthology, IEA based on KRAS (Hsa)
- svep1l (sushi, von Willebrand factor type A, EGF and pentraxin domain containing 1 like): implicated via orthology, IEA based on CFHR1 (Hsa)
- cd40 (CD40 molecule, TNF receptor superfamily member 5): implicated via orthology, IEA based on CD40 (Hsa)
- LOC101731511 (cytochrome P450 2D6): implicated via orthology, IEA based on CYP2D6 (Hsa)
- LOC100495518 (cytochrome P450 2D17): implicated via orthology, IEA based on CYP2D6 (Hsa)
- il10 (interleukin 10): marker via orthology, IEA based on IL10 (Hsa) | implicated via orthology, IEA based on IL10 (Hsa)
- cdkn2b (cyclin-dependent kinase inhibitor 2B): implicated via orthology, IEA based on CDKN2A (Hsa)
- nfkbia (NFKB inhibitor alpha): implicated via orthology, IEA based on NFKBIA (Hsa)
- LOC116406860 (Fc receptor-like protein 3): implicated via orthology, IEA based on FCGR2A (Hsa)
- mhc1-uba7.5 (major histocompatibility complex, class 1, UB alpha chain, subfamily 7, member 5): implicated via orthology, IEA based on HFE (Hsa)
- LOC100494743 (intercellular adhesion molecule 5): implicated via orthology, IEA based on ICAM1 (Hsa)
- tnf (tumor necrosis factor): implicated via orthology, IEA based on TNF (Hsa)
- ephx1 (epoxide hydrolase 1, microsomal (xenobiotic)): implicated via orthology, IEA based on EPHX1 (Hsa)
- tyms (thymidylate synthetase): implicated via orthology, IEA based on TYMS (Hsa)
- irf4 (interferon regulatory factor 4): marker via orthology, IEA based on IRF4 (Hsa) | implicated via orthology, IEA based on IRF4 (Hsa)
- cd40lg (CD40 ligand (TNF superfamily, member 5, hyper-IgM syndrome)): marker via orthology, IEA based on CD40LG (Hsa) | implicated via orthology, IEA based on CD40LG (Hsa)
- mhc1-uba5 (major histocompatibility complex, class 1, UB alpha chain, subfamily 5): implicated via orthology, IEA based on HFE (Hsa)
- tnfrsf10b (tumor necrosis factor receptor superfamily member 10b): implicated via orthology, IEA based on TNFRSF10A (Hsa)
- dis3 (DIS3 homolog, exosome endoribonuclease and 3'-5' exoribonuclease): implicated via orthology, IEA based on DIS3 (Sce), Dis3 (Dme)
- ercc1 (excision repair cross-complementation group 1): implicated via orthology, IEA based on ERCC1 (Hsa)
- mhc1-uaa (major histocompatibility complex, class I, UA alpha chain): implicated via orthology, IEA based on HFE (Hsa)
- apoe (apolipoprotein E): implicated via orthology, IEA based on APOE (Hsa)
- LOC100490385 (glutathione S-transferase P 1): implicated via orthology, IEA based on GSTP1 (Hsa) | marker via orthology, IEA based on GSTP1 (Hsa)
- LOC100494132 (Fc receptor-like protein 6): implicated via orthology, IEA based on FCGR2A (Hsa)
- notch2 (notch 2): marker via orthology, IEA based on NOTCH2 (Hsa)
- abcg2 (ATP binding cassette subfamily G member 2 (Junior blood group)): implicated via orthology, IEA based on ABCG2 (Hsa)
- ercc2 (excision repair cross-complementation group 2): implicated via orthology, IEA based on ERCC2 (Hsa)
- mhc1-uba1.2 (major histocompatibility complex, class 1, UB alpha chain, subfamily 1, member 2): implicated via orthology, IEA based on HFE (Hsa)
- cd86 (T-lymphocyte activation antigen CD86): marker via orthology, IEA based on CD86 (Hsa)
- sparc (secreted protein, acidic, cysteine-rich (osteonectin)): implicated via orthology, IEA based on SPARC (Hsa)
- maf (v-maf avian musculoaponeurotic fibrosarcoma oncogene homolog): implicated via orthology, IEA based on Maf (Mmu)
- exosc2 (exosome component 2): implicated via orthology, IEA based on RRP4 (Sce)
- robo1 (roundabout guidance receptor 1): implicated via orthology, IEA based on ROBO1 (Hsa)
- LOC116410450 (cytochrome P450 2D20-like): implicated via orthology, IEA based on CYP2D6 (Hsa)
- met (MET proto-oncogene, receptor tyrosine kinase): implicated via orthology, IEA based on MET (Hsa)
- cbl (Cbl proto-oncogene, E3 ubiquitin protein ligase): marker via orthology, IEA based on CBL (Hsa)
- bcl2l10 (BCL2 like 10): implicated via orthology, IEA based on BCL2L10 (Hsa)
- XB5960289 (provisional ortholog of Fc receptor like 4): implicated via orthology, IEA based on FCGR2A (Hsa)
- mhc1-uba13.2 (major histocompatibility complex, class 1, UB alpha chain, subfamily 13, member 2): implicated via orthology, IEA based on HFE (Hsa)
- xdh (xanthine dehydrogenase): marker via orthology, IEA based on XDH (Hsa)
- xrcc4 (X-ray repair complementing defective repair in Chinese hamster cells 4): implicated via orthology, IEA based on XRCC4 (Hsa)
- cbx7 (chromobox 7): implicated via orthology, IEA based on CBX7 (Hsa)
- gstt1 (glutathione S-transferase theta 1): implicated via orthology, IEA based on GSTT1 (Hsa)
- mhc1-uba13 (major histocompatibility complex, class 1, UB alpha chain, subfamily 13, member 1): implicated via orthology, IEA based on HFE (Hsa)
- nono (non-POU domain containing, octamer binding): marker via orthology, IEA based on NONO (Hsa)
- mhc1-uba6 (major histocompatibility complex, class 1, UB alpha chain, subfamily 6, member 1): implicated via orthology, IEA based on HFE (Hsa)
- gpx3 (glutathione peroxidase 3): implicated via orthology, IEA based on GPX3 (Hsa)
- alb (albumin): marker via orthology, IEA based on ALB (Hsa)
- gstm1 (glutathione S-transferase mu 1): implicated via orthology, IEA based on Gstm1 (Rno); IEA based on GSTM1 (Hsa)
- LOC105946059 (epoxide hydrolase 1): implicated via orthology, IEA based on EPHX1 (Hsa)
- LOC116406858 (high affinity immunoglobulin gamma Fc receptor I-like): implicated via orthology, IEA based on FCGR2A (Hsa)
- LOC100494903 (intercellular adhesion molecule 5): implicated via orthology, IEA based on ICAM1 (Hsa)
- xpo5 (exportin 5): implicated via orthology, IEA based on XPO5 (Hsa)
- gpx1 (glutathione peroxidase 1): implicated via orthology, IEA based on GPX1 (Hsa)
- mhc1-uba7.2 (major histocompatibility complex, class 1, UB alpha chain, subfamily 7, member 2): implicated via orthology, IEA based on HFE (Hsa)
- LOC100495359 (cytochrome P450 2D15): implicated via orthology, IEA based on CYP2D6 (Hsa)
- LOC100497957 (coagulation factor XIII B chain): implicated via orthology, IEA based on CFHR1 (Hsa)
- LOC100497496 (coagulation factor XIII B chain): implicated via orthology, IEA based on CFHR1 (Hsa)
- mhc1-uba7.3 (major histocompatibility complex, class 1, UB alpha chain, subfamily 7, member 3): implicated via orthology, IEA based on HFE (Hsa)
- LOC100494460 (Fc receptor-like protein 2): implicated via orthology, IEA based on FCGR2A (Hsa)
- fcrlb (Fc receptor like B): implicated via orthology, IEA based on FCGR2A (Hsa)
- mhc1-uba13.4 (major histocompatibility complex, class 1, UB alpha chain, subfamily 13, member 4): implicated via orthology, IEA based on HFE (Hsa)
- nras (neuroblastoma RAS viral (v-ras) oncogene homolog): implicated via orthology, IEA based on NRAS (Hsa)
- mthfr (methylenetetrahydrofolate reductase (NAD(P)H)): implicated via orthology, IEA based on MTHFR (Hsa)

Disease: multiple myeloma
A myeloid neoplasm that is located in the plasma cells in bone marrow.
Identifier: DOID:9538
Synonyms: Kahler disease; multiple myelomas; myeloma; myelomatosis; plasma cell myeloma; plasma cell myelomas
Parent terms: is a lymphoproliferative syndrome; is a myeloid neoplasm; is a vascular hemostatic disease; is a plasma cell neoplasm; is a Paraproteinemias
Child terms with annotated genes: plasma cell leukemia (2)
